GO term: negative regulation of PERK-mediated unfolded protein response
Species: Sus scrofa
Database: Gene Ontology annotations
Description: Any process that stops, prevents or reduces the frequency, rate or extent of the PERK-mediated unfolded protein response.
Identifier: GO:1903898
Synonyms: down regulation of endoplasmic reticulum unfolded protein response; PERK signaling; down regulation of PERK branch of UPR; down regulation of PERK-mediated unfolded protein response; down regulation of PKR-like ER kinase signal transduction; down regulation of UPR signaling by PERK stress sensor; down-regulation of endoplasmic reticulum unfolded protein response; PERK signaling
Parent terms: is a negative regulation of endoplasmic reticulum unfolded protein response; is a regulation of PERK-mediated unfolded protein response
Regulates: negatively regulates PERK-mediated unfolded protein response
Aspect: biological process
Evidence codes: IBA biological aspect of ancestor; IEA electronic annotation

Genes annotated directly (2):
- NCK1 (NCK adaptor protein 1): involved in, IBA; IEA
- PTPN1 (protein tyrosine phosphatase non-receptor type 1): involved in, IBA; IEA

Genes annotated directly: involved in, IEA (4):
AKT3, ATAD3A, DDRGK1, HSPA5
